Set: Omsk hemorrhagic fever virus full_polyprotein 1..3414
Species: Homo sapiens
Database: Enrichr library Virus-Host PPI P-HIPSTer 2020
Set type: human proteins that interact, or are predicted to interact, with a virus or viral protein
Resource: http://phipster.org/

Genes (85):
AIP AIPL1 AMBP ANXA11 APLP2 APP ARF6 B2M BAG3 BIRC2 BIRC3 BRCA1 CDK2 COL28A1 COL6A3 COL7A1 COQ7 CRK CSNK2A1 CTNNB1 CUL1 DDX3X EGFR ELAVL1 EP300
EPPIN ESR1 FKBPL FN1 GRB2 GRK2 GSK3B HLA-DMA HSP90AA1 HSP90AB1 HSPA4 HSPA5 HSPA8 MAGOH MAVS MSN NCK1 NPM1 PAPLN PFAS PLEC PPP5C PSME1 PSME2 PSME3
RAD23B RB1 RPL13 RPS2 SF3A1 SFN SMARCA5 SNX1 SPINT1 SPINT2 SPINT3 SPTAN1 SQSTM1 STAT1 STAT3 SUMO1 SUMO2 TERF2 TFPI TFPI2 TRIM28 UBC UBD VCAM1 VCP
WFDC8 WFIKKN1 WFIKKN2 XIAP YWHAB YWHAE YWHAG YWHAH YWHAQ YWHAZ
